Set: Saposin B
Species: Homo sapiens
Database: Harmonizome dataset InterPro Predicted Protein Domain Annotations
Link: https://www.ebi.ac.uk/interpro/entry/IPR008139
Set type: protein domain
Association: protein-protein domain associations by sequence similarity to domain signatures
Measurement: association by computational motif search

Genes (7):
- SMPD1 (sphingomyelin phosphodiesterase 1)
- PSAPL1 (prosaposin like 1)
- CNPY2 (canopy FGF signaling regulator 2)
- GNLY (granulysin)
- PSAP (prosaposin)
- AOAH (acyloxyacyl hydrolase)
- SFTPB (surfactant protein B)
